# response to blue light

Organism: Homo sapiens
Source: Gene Ontology annotations
Aspect: biological process
Evidence codes: IDA direct assay; IEA electronic annotation; IMP mutant phenotype; ISS sequence or structural similarity

Any process that results in a change in state or activity of a cell or an organism (in terms of movement, secretion, enzyme production, gene expression, etc.) as a result of a blue light stimulus. Blue light is electromagnetic radiation with a wavelength of between 440 and 500nm.

Genes annotated directly (5):
- CPT1B (carnitine palmitoyltransferase 1B): involved in, ISS; IEA
- DCT (dopachrome tautomerase): involved in, IDA PMID:28842328
- LCN2 (lipocalin 2): involved in, IEA
- OPN3 (opsin 3): involved in, IMP PMID:28842328; IDA PMID:30168605; IEA
- TYR (tyrosinase): involved in, IDA PMID:28842328

Further genes annotated to more specific terms (2):
- CRY1 (cryptochrome circadian regulator 1)
- CRY2 (cryptochrome circadian regulator 2)

Identifier: GO:0009637
Synonyms: blue light response; blue-light response; response to blue light stimulus
Parent terms: is a response to light stimulus
Child terms with annotated genes: cellular response to blue light (2)
